Gene class: Single cell expression cluster 47: Platelets - Hemostasis
Species: Homo sapiens
Database: Human Protein Atlas

Genes (204):
UBL4A INAFM2 RAB8A C12orf76 PRKAR2B BORCS6 RASGRP2 RAP1B MATR3 ATOSB RAB32 RSU1 CGRRF1 CMTM5 AMFR GNAZ ETFA ENDOD1 SPX TAGLN2 NAT8B CDKN2D RBBP6 H2BC11 STRN4
PDLIM1 TMEM39B SNAP23 DBNL NCOA4 NAP1L1 VAPB ITGB3 PRKAR1B MAP3K7CL STON2 SNN MOB1A SCGB1C2 TPM4 KLHDC8B YWHAH SDHAF2 SUMO3 OR2T8 H1-2 CHMP6 TALDO1 LEPROT GTPBP2
ARPC1B LIMS1 MMD BRD3 IFI27L2 UBA7 TMEM140 SLX4 LY6G6F H2BC4 TADA3 SMIM3 ITGA2B SLC35D3 TNFSF4 XPNPEP1 ANAPC5 RGS10 DERA CTSA H2BC21 TREML1 OST4 TBXA2R H2AC8
MTURN MSANTD7 PTPN18 AQP10 SMOX MPL LDLRAP1 BTBD6 CARD19 MIGA2 OR5C1 OAZ1 CRBN PPP3R1 DTD1 CCNG1 PGRMC1 IL9 H4C14 MLH3 LAMTOR1 CENPT CERS2 LY6G6D NRGN
MFNG CCDC28B ZNF175 RGS18 MAVS F2R EMC3 FASTKD5 ZNF792 NT5C3A CLEC1B ZNF547 ENSG00000241489 TRIM58 OR2B6 MPIG6B ZNF778 CDK2AP1 PEAR1 ENSG00000288796 XK MPP1 H3C10 CFL1 PF4
PARVB AP5S1 TRMT1 CAVIN2 MOB3C FAXDC2 PTGIR MARCHF2 ARF1 GNG8 PTCRA WBP2 E2F1 PDCD10 ACTB TMEM50A PPBP NAA38 PNMA1 GAS2L1 ACRBP FERMT3 CRKL ERV3-1 NT5M
TRAPPC3L KCNA3 CTNS GP9 GFI1B RAB1B PLA2G12A LYL1 FOXJ2 YIF1B FKBP1B PRUNE1 NCKIPSD DOK1 MAX RPA1 KIF2A SCGB1C1 OR8B12 RUFY1 CAMK1 PCYT1B ABRACL TUBA4A SLFN14
GP1BA H2AC18 TLN1 MYL12A DCLRE1A LY6G6F-LY6G6D SH3BGRL3 H2BC8 TUBB1 CCS VDAC3 CD226 SPDYC TAL1 RNPEPL1 ACTG1 GSTO1 INKA1 PF4V1 TSPAN33 CTTN ZGLP1 MTPN PLEKHO1 TMEM219
GP5 TRAPPC1 TBC1D20 TPST2
